Organism: Homo sapiens
Source: Gene Ontology annotations
Aspect: biological process
Evidence codes: IDA direct assay; IEA electronic annotation; IMP mutant phenotype

Genes annotated directly (9):
- ADIPOQ (adiponectin, C1Q and collagen domain containing): involved in, IDA PMID:19524870
- CLEC7A (C-type lectin domain containing 7A): involved in, IMP (occurs in intestinal epithelial cell) PMID:25251945
- IL1B (interleukin 1 beta): involved in, IDA PMID:19524870
- LGALS9 (galectin 9): involved in, IMP (occurs in mast cell) PMID:24465902
- MIR92A1 (microRNA 92a-1): involved in, IDA (has input CCL2; part of vascular endothelial cell response to fluid shear stress; part of cellular response to low-density lipoprotein particle stimulus; occurs in endothelial cell of umbilical vein) PMID:24255059
- OAS1 (2'-5'-oligoadenylate synthetase 1): involved in, IMP (part of macrophage; part of defense response to bacterium) PMID:30822544
- OAS3 (2'-5'-oligoadenylate synthetase 3): involved in, IMP (part of macrophage; part of defense response to bacterium) PMID:30822544
- SYK (spleen associated tyrosine kinase): involved in, IMP (occurs in intestinal epithelial cell) PMID:25251945
- TWIST1 (twist family bHLH transcription factor 1): involved in, IMP PMID:20007935

Genes annotated directly: involved in, IEA (4):
- SELENOK (selenoprotein K)
- CAMP (cathelicidin antimicrobial peptide)
- TRPV4 (transient receptor potential cation channel subfamily V member 4)
- HMGB1 (high mobility group box 1)

GO term: positive regulation of monocyte chemotactic protein-1 production
Any process that activates or increases the frequency, rate, or extent of production of monocyte chemotactic protein-1.
Identifier: GO:0071639
Synonyms: positive regulation of CCL2 production; positive regulation of MCP-1 production
Parent terms: is a positive regulation of chemokine production; is a regulation of monocyte chemotactic protein-1 production
Regulates: positively regulates monocyte chemotactic protein-1 production
